# mitotic spindle midzone assembly (GO:0051256)

Organism: Homo sapiens
Source: miEAA, GO Annotations indirect mature

microRNAs (314):
hsa-miR-548t-5p, hsa-miR-221-3p, hsa-miR-3652, hsa-miR-3662, hsa-miR-548ah-5p, hsa-miR-299-3p, hsa-miR-548aa, hsa-miR-141-5p, hsa-miR-4668-5p, hsa-miR-1911-5p, hsa-miR-590-3p, hsa-miR-373-3p, hsa-miR-520d-5p, hsa-miR-6822-5p, hsa-miR-219b-3p, hsa-miR-6840-3p, hsa-miR-518a-5p, hsa-miR-3622a-3p, hsa-miR-548az-5p, hsa-miR-519d-3p, hsa-miR-3940-3p, hsa-miR-4772-3p, hsa-miR-633, hsa-miR-5698, hsa-miR-527,
hsa-miR-7157-5p, hsa-miR-302c-5p, hsa-miR-1915-3p, hsa-miR-6818-5p, hsa-miR-552-5p, hsa-miR-4524b-5p, hsa-miR-5693, hsa-miR-23b-3p, hsa-miR-7159-3p, hsa-miR-4473, hsa-miR-130a-3p, hsa-miR-92a-3p, hsa-miR-26a-1-3p, hsa-miR-503-5p, hsa-miR-155-5p, hsa-miR-4684-5p, hsa-miR-2113, hsa-miR-4716-5p, hsa-miR-15a-5p, hsa-miR-6501-3p, hsa-miR-4490, hsa-let-7i-5p, hsa-miR-182-5p, hsa-miR-302c-3p, hsa-miR-7161-5p,
hsa-miR-10a-5p, hsa-miR-16-5p, hsa-miR-4744, hsa-let-7b-5p, hsa-miR-532-3p, hsa-miR-4509, hsa-miR-204-5p, hsa-miR-1260b, hsa-miR-4452, hsa-miR-3622b-3p, hsa-miR-1233-3p, hsa-miR-6765-3p, hsa-miR-2278, hsa-miR-92b-3p, hsa-miR-454-3p, hsa-miR-552-3p, hsa-miR-101-3p, hsa-miR-4469, hsa-miR-6764-5p, hsa-miR-1225-3p, hsa-let-7a-2-3p, hsa-miR-1257, hsa-miR-5006-3p, hsa-miR-548o-3p, hsa-miR-1304-3p,
hsa-miR-148b-5p, hsa-miR-211-5p, hsa-miR-504-3p, hsa-miR-6875-3p, hsa-miR-4797-5p, hsa-miR-6749-3p, hsa-miR-363-3p, hsa-miR-766-5p, hsa-miR-142-3p, hsa-miR-6836-3p, hsa-miR-2053, hsa-miR-140-3p, hsa-miR-3666, hsa-miR-4536-5p, hsa-miR-30c-5p, hsa-miR-524-5p, hsa-miR-25-3p, hsa-miR-542-3p, hsa-miR-4297, hsa-miR-122-5p, hsa-miR-24-3p, hsa-miR-4779, hsa-miR-6862-3p, hsa-miR-5584-3p, hsa-miR-1229-3p,
hsa-miR-150-5p, hsa-miR-3119, hsa-miR-371b-3p, hsa-miR-19a-3p, hsa-miR-340-5p, hsa-miR-5692a, hsa-miR-215-5p, hsa-miR-103a-3p, hsa-miR-218-5p, hsa-miR-6500-3p, hsa-miR-4799-5p, hsa-miR-125a-5p, hsa-miR-519b-3p, hsa-miR-6880-5p, hsa-miR-6787-3p, hsa-miR-892a, hsa-miR-6770-3p, hsa-miR-7158-5p, hsa-miR-5683, hsa-miR-24-1-5p, hsa-miR-623, hsa-miR-4310, hsa-miR-135a-5p, hsa-let-7a-5p, hsa-miR-124-3p,
hsa-miR-548n, hsa-miR-1247-3p, hsa-miR-4726-3p, hsa-miR-4703-3p, hsa-miR-93-5p, hsa-miR-519a-3p, hsa-miR-195-5p, hsa-miR-548x-5p, hsa-miR-943, hsa-miR-4775, hsa-miR-192-5p, hsa-miR-34a-5p, hsa-miR-6874-3p, hsa-miR-548at-3p, hsa-miR-214-3p, hsa-miR-4491, hsa-miR-222-3p, hsa-miR-188-3p, hsa-miR-6847-3p, hsa-miR-2277-3p, hsa-miR-519c-3p, hsa-miR-6750-5p, hsa-miR-449b-3p, hsa-miR-5681b, hsa-miR-3155b,
hsa-miR-4428, hsa-miR-215-3p, hsa-miR-6511a-3p, hsa-miR-130b-3p, hsa-miR-548ap-3p, hsa-let-7e-5p, hsa-miR-4669, hsa-miR-564, hsa-miR-3977, hsa-miR-1-3p, hsa-miR-421, hsa-miR-548f-5p, hsa-miR-3155a, hsa-miR-5001-5p, hsa-miR-548aj-5p, hsa-miR-4282, hsa-miR-6499-3p, hsa-miR-4677-3p, hsa-miR-526b-3p, hsa-miR-208a-5p, hsa-miR-1183, hsa-miR-193b-3p, hsa-miR-6736-3p, hsa-miR-6773-3p, hsa-miR-3127-5p,
hsa-miR-6838-5p, hsa-miR-4778-3p, hsa-miR-4311, hsa-miR-4657, hsa-miR-6791-3p, hsa-miR-424-3p, hsa-miR-4498, hsa-miR-891a-3p, hsa-miR-125b-5p, hsa-miR-4468, hsa-miR-181a-5p, hsa-miR-216a-5p, hsa-miR-3148, hsa-miR-548ad-3p, hsa-miR-5007-3p, hsa-miR-147a, hsa-miR-219a-2-3p, hsa-miR-554, hsa-miR-301b-3p, hsa-miR-936, hsa-miR-4524a-5p, hsa-miR-5581-5p, hsa-miR-107, hsa-let-7g-3p, hsa-miR-556-5p,
hsa-miR-1301-3p, hsa-miR-425-5p, hsa-miR-548as-3p, hsa-miR-6792-5p, hsa-miR-4467, hsa-miR-3943, hsa-miR-3613-3p, hsa-miR-548t-3p, hsa-miR-3135b, hsa-miR-3651, hsa-miR-20a-5p, hsa-miR-520g-3p, hsa-miR-520h, hsa-miR-4641, hsa-miR-3166, hsa-miR-15b-5p, hsa-miR-3919, hsa-miR-6829-3p, hsa-miR-106a-5p, hsa-miR-301a-3p, hsa-miR-484, hsa-miR-1252-3p, hsa-miR-7156-3p, hsa-miR-6792-3p, hsa-miR-4295,
hsa-miR-3168, hsa-miR-4679, hsa-miR-4691-5p, hsa-miR-143-5p, hsa-miR-548b-3p, hsa-miR-636, hsa-miR-548ay-3p, hsa-miR-183-3p, hsa-miR-148a-3p, hsa-miR-646, hsa-miR-135b-5p, hsa-miR-5001-3p, hsa-miR-6879-3p, hsa-miR-497-5p, hsa-miR-4470, hsa-miR-581, hsa-miR-4721, hsa-miR-3121-3p, hsa-miR-4695-3p, hsa-miR-26a-2-3p, hsa-miR-9500, hsa-miR-6884-5p, hsa-miR-4430, hsa-miR-5003-5p, hsa-miR-4446-3p,
hsa-miR-3658, hsa-miR-1324, hsa-miR-6077, hsa-miR-149-5p, hsa-miR-6890-3p, hsa-miR-548g-5p, hsa-miR-500b-3p, hsa-miR-520f-3p, hsa-miR-26b-5p, hsa-miR-765, hsa-miR-382-3p, hsa-miR-181d-5p, hsa-miR-6507-5p, hsa-miR-4660, hsa-miR-548u, hsa-miR-3657, hsa-miR-19b-3p, hsa-miR-181b-5p, hsa-miR-708-5p, hsa-miR-3622b-5p, hsa-miR-1226-3p, hsa-miR-1248, hsa-miR-24-2-5p, hsa-miR-208b-5p, hsa-miR-3163,
hsa-miR-505-3p, hsa-miR-4644, hsa-miR-1323, hsa-miR-550b-3p, hsa-miR-4778-5p, hsa-miR-6778-3p, hsa-miR-181c-5p, hsa-miR-762, hsa-miR-423-3p, hsa-miR-135a-3p, hsa-miR-4755-5p, hsa-miR-5584-5p, hsa-miR-4306, hsa-miR-6511b-3p, hsa-miR-6507-3p, hsa-miR-335-5p, hsa-miR-4492, hsa-miR-3609, hsa-miR-512-3p, hsa-miR-5047, hsa-miR-17-5p, hsa-miR-3123, hsa-miR-6823-5p, hsa-miR-185-5p, hsa-miR-494-3p,
hsa-miR-6784-3p, hsa-miR-367-3p, hsa-miR-576-3p, hsa-miR-3137, hsa-miR-20b-5p, hsa-miR-424-5p, hsa-miR-485-5p, hsa-miR-133a-5p, hsa-miR-4796-3p, hsa-miR-4756-3p, hsa-miR-106b-5p, hsa-miR-203a-3p, hsa-miR-4503, hsa-miR-32-5p
